Organism: Candida parapsilosis CDC317
Source: Gene Ontology annotations
Aspect: biological process
Evidence codes: IEA electronic annotation

Genes annotated directly (1):
- APT1 (adenine phosphoribosyltransferase): acts upstream of or within, IEA

GO term: AMP salvage
The chemical reactions and pathways resulting in the formation of adenosine monophosphate (AMP) from derivatives of it (either adenine, ADP or adenosine 3',5'-bisphosphate) without de novo synthesis.
Identifier: GO:0044209
Synonyms: adenosine monophosphate salvage; AMP biosynthetic process via salvage pathway
Parent terms: is a AMP biosynthetic process; is a purine ribonucleotide salvage
